# glycogen cell differentiation involved in embryonic placenta development

Organism: Rattus norvegicus
Source: Gene Ontology annotations
Aspect: biological process
Evidence codes: ISO sequence orthology

The process in which a relatively unspecialized cell acquires specialized features of a glycogen cell of the placenta. A glycogen cell is a vacuolated glycogen-rich cell that appears in compact cell islets of the spongiotrophoblast layer.

Genes annotated directly (1):
- Akt1 (AKT serine/threonine kinase 1): acts upstream of or within, ISO

Identifier: GO:0060709
Parent terms: is a cell differentiation involved in embryonic placenta development; part of spongiotrophoblast layer development
